Organism: Mus musculus
Source: miEAA, miRTarBase mature

microRNAs (1):
- mmu-miR-511-3p

microRNA set: Adamts12
